Organism: Homo sapiens
Source: Enrichr library COVID-19 Related Gene Sets 2021
Set type: gene sets from coronavirus studies: infection signatures, host interactors and screen hits
Resource: https://maayanlab.cloud/covid19/

Genes (470):
NFIC, TRAF7, MPST, APRT, SCAF1, MED16, SH3GL1, VAV2, MVP, BLVRB, FBXW5, MAP2K2, MYH9, RAI1, NDUFS7, PRR7, MYO18A, FAM171A2, ISYNA1, AKT1, ZNF71, MICAL3, AP2A2, MTCL2, GGT1,
DAPK3, TRABD, TOMM40, IMPDH1, EHMT2, MZT2A, MAZ, DPP9, NUBP2, LRP10, SAPCD2, ZNF205, IRAK1, NOC2L, CCDC124, NCLN, HMGA1, DUS3L, GIT1, SLC52A2, MAP7D1, ZFTRAF1, ZNF628, SCAMP4, MYO1C,
MYBL2, GIPC1, GTPBP6, PRPF31, PFKL, LRP3, NR1H2, PRPF6, TBC1D10B, MED25, GNB2, ABCB8, CERCAM, MLLT1, CRAT, FLYWCH1, MGRN1, TKT, DTX2, SNX8, NPDC1, NDOR1, EIF4G1, SERINC2, ZNF213,
RECQL4, NAGLU, NUCB1, BTBD2, TCOF1, ZC3H7B, SYNGR2, ARPC1B, WNT7B, TMEM259, JDP2, SAMD11, ECE1, WDR81, UBALD1, PRR14, SDF4, FAM20C, TOLLIP, PTPN23, FASN, AKT1S1, GPS1, BCKDHA, REXO1,
FLII, AGAP3, UBE2S, EEF1D, PLXND1, SLC25A39, SMTN, DOHH, RNPEPL1, CNOT12, EPHA2, TPGS1, DUS1L, GADD45GIP1, RAVER1, GSTP1, FBRS, TSPAN4, RPLP1, FAM53B, SRRT, PHLDA3, CENPB, TP53I11, CABIN1,
PAK4, ZC3H3, PGLS, PPP1R9B, SCARA3, NOSIP, JUP, CYB5R3, TRAPPC5, BCL9L, G6PD, SLC4A2, COL4A2, TUBG1, PKN1, RAB11B, SGTA, CEP170B, COL18A1, LLGL2, KLC2, MXD4, GATAD2A, SLC2A4RG, KRT19,
SBF1, ERF, ITPK1, SLC75A1, RBCK1, ARHGDIA, FBXL18, RASSF7, MFGE8, CDC42EP1, MLST8, HES4, PKN3, GDPD5, FKBP8, TBL3, PLXNB2, AGPAT2, ATP13A1, LOXL2, FDXR, RPL8, WIZ, EGFL7, ABL1,
TPM2, TUBB3, CCDC85B, PHRF1, MCM5, LRFN4, POLD2, JOSD2, SLC12A7, MVD, TTLL12, ERBB2, DNM2, EPN1, ATP13A2, XRCC3, ANAPC2, ATG2A, KDM4B, DCTN1, CELSR1, FBXL19, COPE, DDX54, RNF40,
AKT2, CIZ1, TLN1, PLOD1, HDAC7, ADAT3, KIF1C, HIP1R, HSPBP1, BSG, CAMSAP3, TMEM54, PPP6R1, STK25, TTYH3, SEZ6L2, TBCD, KRT8, PLEKHG3, CCDC22, MKI67, AXIN1, GPRC5C, INTS1, CHMP6,
STK11, IRF2BP1, SDC3, TSSC4, METRN, LONP1, EEF2, CD81, FLNA, PLK1, PLEKHM2, SLC7A5, MMP24, ADRM1, ARAP1, BAG6, ACTN4, CCDC97, LRRC45, GFER, KCNC3, POR, PFKP, COL5A1, PHPT1,
SIPA1L3, EHD2, DYRK1B, GLIS2, SORBS3, MYC, PKP3, CTSD, GAA, LZTS2, PLOD3, ZFPL1, CAPN1, ZGPAT, PYCR1, SHKBP1, ZNF358, ZDHHC8, SYMPK, CTU2, ARHGAP39, ARHGEF1, SART1, LGALS3BP, SHARPIN,
MED15, VWA1, PPP1R14B, PLCD3, MYADM, SREBF1, NDUFV1, BCAM, AP2A1, STRN4, TSR3, MBD6, CDR2L, TAF6, CYP2S1, SLC25A6, RNH1, SLC38A12, PIK3R2, HSPG2, MBD3, GCAT, OPLAH, CLIP2, ZYX,
RHBDF1, CHPF, FOXM1, RAB11FIP3, ZC3H18, GRN, MAP1S, WFS1, TRAP1, GRWD1, PTPRF, HAUS5, CLUH, NCOR2, LMNB2, PCYT2, AP1B1, CROCC, FSCN1, TONSL, UPF1, CRIP1, XYLT2, LIMK1, COMTD1,
NDUFA11, MAF1, INF2, SPTBN2, GPC1, GUK1, POLR2A, IRF3, LSS, TNK2, JUNB, SRCAP, KRT7, ZBTB17, LAMA5, GPR137, BCL7C, ITGA3, TRIP6, CC2D1A, LMNA, ABR, AHNAK2, BRAT1, NUMBL,
TRIM28, TNRC18, PKMYT1, PPP1R12C, SCAND1, RIN1, ARFGAP1, GLI4, PIEZO1, RUVBL2, CNOT3, SETD1A, ARSA, POLR2E, PTGES2, EDF1, LMF2, PLXNA1, CLCN7, WDR24, GNAI2, CIC, SLC25A22, OSGIN1, KATNB1,
ALDH3B1, MYH14, TWF2, PACS2, FARSA, NDST1, SCAP, POLD1, DGCR6L, MAP3K11, EHD1, DHX34, ZNF703, FOXK2, PRKCSH, BRF1, FSTL3, UBXN6, XAB2, SAC3D1, FKBP2, LIG1, PPP1R26, MEGF8, FASTK,
EVPL, HS1BP3, CACTIN, LRFN3, RALY, FOXP4, LRP5, LTBP3, APBA2, ZMIZ2, VPS18, PIP5K1C, TUBB4B, HCFC1, TSC2, ABCA3, THAP4, BCAR1, SF3A2, PHLDA2, DDRGK1, WNK2, GTF2F1, SLC38A10, GPAA1,
CYBA, ZBTB45, WDR18, ZNF775, SOX12, LLGL1, DGKQ, PLEC, RBM10, TMUB1, THEM6, ATN1, CASKIN2, PRRC2A, EEF1A2, PUS1, SCYL1, MYBBP1A, SLC12A9, ZNF579, TGFB1, SPATA2L, SSNA1, UNC45A, MBOAT7,
COL6A2, RPL18A, NUMA1, TSC22D4, PUF60, HSPB1, CLPTM1, INO80E, EPHB4, ARAF, AGRN, LMAN2, PLD3, SLC9A1, MRPL28, SIGIRR, DGKZ, CORO1B, HPCAL1, SACK1H

Gene set: 500 genes down-regulated by SARS-CoV-2 in A549-ACE2 cells from GSE154613 amlodipine
Study: GSE154613
